Monocyte Differentiation (GO:0030224)
Homo sapiens, Enrichr library GO Biological Process 2026

Set type: genes annotated to a Gene Ontology biological process
Resource: http://www.geneontology.org/

Genes (18):
BMP4, CSF1R, IFI16, IL1A, IL1B, IL1R2, IL1RAP, IL31RA, IL34, MT1G, MYH9, PDE1B, PDE2A, PIR, PPARG, RXRA, THOC5, VEGFA
